# dyschromatosis symmetrica hereditaria

Organism: Mus musculus
Source: Alliance of Genome Resources disease annotations
Evidence codes: IEA electronic annotation

A pigmentation disease characterized by progressively pigmented and depigmented macules, often mixed in a reticulate pattern, concentrated on the dorsal extremities.

Associated genes (1):
- Adar (adenosine deaminase, RNA-specific): implicated via orthology, IEA based on ADAR (Hsa)

Identifier: DOID:0060257
Synonyms: DSH; DSH1; Dyschromatosis Symmetrica Hereditaria 1; Familial reticulate acropigmentation of Dohi; RAD; reticulate acropigmentation of Dohi
Parent terms: is a pigmentation disease
